# tyrosinemia type III

Organism: Homo sapiens
Source: GenCC gene-disease validity submissions

Genes (1):
- HPD (4-hydroxyphenylpyruvate dioxygenase): definitive (autosomal recessive, ClinGen) PMID:4627454 PMID:7774914; strong (autosomal recessive, Labcorp Genetics (formerly Invitae)) PMID:10942115 PMID:16602095; supportive (autosomal recessive, Orphanet) PMID:10942115; strong (autosomal recessive, G2P) PMID:10942115; 1 more

Identifier: MONDO:0010162
